# MP:0002339 abnormal lymph node morphology

Organism: Mus musculus
Source: Enrichr library MGI Mammalian Phenotype 2017
Set type: genes associated with a phenotype

Genes (41):
Adamts9, Alox15, Cacnb4, Cd200, Cd40lg, Chst4, CTSV, Cxcr4, Diaph1, F2r, Fasl, Fas, Foxn1, Foxp3, Fzd9, Gpr132, Hpgds, Ids, Ifng, Irf4, Itga6, Itgal, Jak3, Lrfn2, Lta,
Nfatc2, Nfkb2, Nlrp3, Prkch, Prkdc, Ptger1, Ptpn2, Rag2, Rasgrp1, Rgs3, Ripk1, Sgpl1, Sharpin, Tbxa2r, Tk1, Traf6
